Gene set: SETDB1 (part 1 of 2)
Species: Homo sapiens
Database: Harmonizome dataset ChEA Transcription Factor Targets
Description: SET domain, bifurcated 1. This gene encodes a histone methyltransferase which regulates histone methylation, gene silencing, and transcriptional repression. This gene has been identified as a target for treatment in Huntington Disease, given that gene silencing and transcription dysfunction likely play a role in the disease pathogenesis. Alternatively spliced transcript variants of this gene have been described.[provided by RefSeq, Jun 2011] (NCBI Entrez Gene Database, 9869)
Link: http://www.ncbi.nlm.nih.gov/gene/9869
Set type: transcription factor
Association: target gene-transcription factor associations from low-throughput or high-throughput transcription factor functional studies
Measurement: association by data aggregation

Genes (3650):
AAK1, AANAT, AARS2, AASDHPPT, AATF, ABAT, ABCA3, ABCA6, ABCA9, ABCB10, ABCB11, ABCB4, ABCB8, ABCB9, ABCC10, ABCD2, ABHD17A, ABHD2, ABHD6, ABHD8, ABL1, ABLIM1, ABLIM2, ABO, ABR,
ABTB2, ABTB3, ACAA2, ACAD8, ACAD9, ACADL, ACADM, ACADS, ACBD4, ACBD5, ACBD6, ACBD7, ACIN1, ACOD1, ACOT1, ACOT2, ACOT4, ACOT6, ACOT7, ACR, ACRV1, ACSBG1, ACSBG2, ACSS2, ACTG1,
ACTN1, ACTR10, ACTR2, ACTR8, ACVR1B, ACVR1C, ACVRL1, ACYP2, ADAM17, ADAM20, ADAM7, ADAMTS10, ADAMTS19, ADAMTS7, ADAMTSL5, ADAP1, ADAT1, ADCY3, ADCY4, ADCY8, ADGRB1, ADGRB2, ADGRF2P, ADGRG6, ADGRL1,
ADGRL2, ADK, ADNP, ADPRS, ADRA1A, ADRA1D, ADRB3, ADRM1, AEBP2, AFAP1L2, AFMID, AFTPH, AGA, AGAP2, AGAP3, AGBL5, AGER, AGGF1, AGK, AGL, AGPAT2, AGPAT4, AGPAT5, AGRN, AGRP,
AHCTF1, AHCYL2, AHDC1, AHI1, AHNAK, AHNAK2, AHSA1, AIDA, AIMP1, AIP, AIRE, AIRN, AJUBA, AK2, AKAP1, AKAP10, AKAP12, AKAP19, AKNA, AKR1D1, AKTIP, ALCAM, ALDH16A1, ALDH1A2, ALDH2,
ALDH3A2, ALDH4A1, ALDH9A1, ALDOA, ALDOC, ALG10B, ALG13, ALG2, ALG8, ALK, ALKBH1, ALKBH8, ALMS1, ALOX15, ALOX5AP, ALOXE3, ALS2, ALX3, ALYREF, AMBRA1, AMER3, AMFR, AMMECR1, AMPD3, AMZ1,
AMZ2, ANAPC11, ANAPC2, ANGPTL8, ANK1, ANK3, ANKFY1, ANKLE1, ANKMY1, ANKRD10, ANKRD13B, ANKRD24, ANKRD28, ANKRD33, ANKRD37, ANKRD40, ANKRD42, ANKRD6, ANKRD63, ANKRD9, ANKZF1, ANLN, ANO1, ANO10, ANP32B,
ANP32E, ANXA10, AOC2, AOC3, AOX1, AP1G1, AP3M1, AP4E1, AP4S1, APAF1, APBA1, APBB1IP, APBB2, APC, API5, APLP1, APOA1, APOBEC1, APOC2, APOC4, APOLD1, APP, AQP12A, AQP2, AQP7,
ARAP1, ARAP3, ARFGEF1, ARHGAP17, ARHGAP18, ARHGAP22, ARHGAP27, ARHGEF10L, ARHGEF11, ARHGEF16, ARHGEF19, ARHGEF2, ARHGEF3, ARHGEF37, ARHGEF4, ARID1B, ARID3A, ARID5A, ARID5B, ARK2N, ARL14EPL, ARL15, ARL4C, ARL5C, ARL6IP1,
ARL8A, ARMC1, ARMC10, ARMC12, ARMC9, ARMCX1, ARMH1, ARMH3, ARMH4, ARNT, ARNT2, ARPC2, ARPC4, ARPC5, ARPP19, ARRDC2, ARRDC3, ARTN, ARV1, ASB10, ASB14, ASB16, ASB6, ASCL2, ASF1B,
ASIC2, ASPHD2, ASPNAT, ASS1, ASTN2, ASXL2, ATAD5, ATCAY, ATE1, ATF1, ATF2, ATF4, ATF5, ATF6B, ATF7IP, ATG101, ATG16L2, ATG2B, ATG5, ATG9A, ATG9B, ATL1, ATOH1, ATOH7, ATOX1,
ATP13A2, ATP13A4, ATP1B3, ATP23, ATP5F1D, ATP5IF1, ATP5MC2, ATP5MC3, ATP5PB, ATP5PO, ATP6AP2, ATP6V0D1, ATP6V0E2, ATP6V1C1, ATP6V1D, ATP6V1F, ATP6V1G3, ATP8B2, ATP9A, ATPSCKMT, ATXN1, AUH, AXDND1, AZI2, B3GAT2,
B3GNT7, B3GNT9, B4GALNT1, B4GALT4, BACH1, BAD, BAG3, BAHCC1, BAHD1, BAK1, BAMBI, BARD1, BARHL2, BARX1, BARX2, BAZ2A, BBS4, BCAN, BCAS2, BCKDK, BCL10, BCL11A, BCL11B, BCL2A1, BCL2L1,
BCL3, BCL6, BCL7A, BCL9, BCOR, BDH1, BDKRB1, BEND6, BEST2, BFSP2, BGLAP, BHLHE40, BICD1, BIN1, BIRC3, BIRC5, BIRC6, BLCAP, BMI1, BMP6, BMPER, BMPR2, BMS1, BNIP3, BNIP3L,
BOC, BOLA2, BOLL, BPGM, BPNT2, BPTF, BRAT1, BRCA2, BRD3, BRD7, BRD8, BRDT, BRF2, BRIP1, BRME1, BRMS1L, BRPF3, BSX, BTBD17, BTBD9, BTN1A1, BUD23, BZW1, C10orf120, C11orf91,
C12orf43, C12orf57, C12orf60, C16orf90, C19orf12, C1orf216, C1QL4, C1QTNF7, C1QTNF9, C1R, C1S, C20orf96, C21orf91, C2CD4B, C2CD5, C2orf76, C3orf38, C4B, C5AR1, C5orf22, C6, C6orf136, C6orf15, C6orf47, C8A,
C8orf34, C8orf48, C9orf152, C9orf78, CA11, CA7, CAB39L, CABLES2, CABP1, CACNA1D, CACNB3, CALCOCO1, CALD1, CALHM6, CALM1, CALM3, CAMK1G, CAMKMT, CAP1, CAPG, CAPN10, CAPN11, CAPN12, CAPN5, CAPN9,
CAPNS1, CARD10, CARMIL3, CASP8, CASQ2, CASTOR1, CASTOR3P, CAT, CATSPER2, CATSPERZ, CBARP, CBL, CBLN1, CBLN3, CBLN4, CBR3, CBR4, CBX4, CBX5, CBX6, CBX7, CBX8, CCBE1, CCDC102A, CCDC110,
CCDC117, CCDC124, CCDC142, CCDC158, CCDC184, CCDC28A, CCDC43, CCDC57, CCDC66, CCDC8, CCDC9, CCDC97, CCIN, CCL1, CCL26, CCN1, CCN2, CCNC, CCND3, CCNE2, CCNH, CCNI, CCNK, CCNY, CCR1,
CCR10, CCR8, CCT5, CCT6B, CD151, CD164L2, CD24, CD244, CD248, CD320, CD46, CD47, CD52, CD63, CD8A, CD9, CD99L2, CDC25B, CDC37, CDC42EP4, CDH1, CDH11, CDH15, CDH22, CDH23,
CDH3, CDH4, CDIP1, CDK12, CDK13, CDK14, CDK5R1, CDK5RAP3, CDK6, CDK8, CDKL3, CDKL4, CDKN1A, CDKN2C, CDS1, CDS2, CDSN, CDT1, CDV3, CDX2, CDYL2, CEACAM1, CEBPA, CEBPB, CEBPE,
CELSR2, CEMIP, CENPA, CENPB, CENPE, CENPF, CENPM, CENPW, CEP112, CEP126, CEP135, CEP164, CEP170B, CEP20, CEP295, CEP295NL, CEP57L1, CEP70, CEP89, CEP95, CERK, CES3, CES5A, CETN1, CETN3,
CFAP100, CFAP126, CFAP36, CFAP410, CFAP57, CFAP77, CFAP96, CFL1, CFP, CGGBP1, CGN, CHAC2, CHAF1A, CHCHD5, CHCHD7, CHD2, CHD3, CHD4, CHD5, CHD9, CHKA, CHMP1A, CHP2, CHPF, CHRM4,
CHRNA10, CHRNA4, CHRNB2, CHRND, CHST10, CHST12, CHST2, CHST3, CHST5, CHST7, CHST8, CHTF18, CIART, CIBAR2, CIC, CIDEB, CILK1, CIMIP6, CIRBP, CIT, CKB, CKLF, CLASP2, CLCA4, CLCF1,
CLCN2, CLCN4, CLCN6, CLDN11, CLDN7, CLEC12A, CLEC18B, CLEC2D, CLEC3B, CLGN, CLK3, CLMP, CLN6, CLPB, CLPSL2, CLRN3, CLU, CLVS2, CMAS, CMC1, CMC2, CMKLR1, CMTM3, CMTM6, CMTM8,
CNIH3, CNIH4, CNN2, CNOT12, CNP, CNPPD1, CNPY4, COA5, COASY, COBL, COBLL1, COG2, COG3, COL11A2, COL14A1, COL16A1, COL18A1, COL19A1, COL1A1, COL26A1, COL4A1, COL5A3, COLEC12, COMMD3, COMMD4,
COMMD6, COMMD9, COMT, COMTD1, COP1, COPRS, COPS5, COPS7A, COQ10A, COQ2, COQ7, CORO1C, CORT, COX16, COX19, COX20, COX4I2, COX6B2, COX6C, COX7A2L, COXFA4L2, CPAP, CPE, CPN2, CPNE5,
CPQ, CPSF4L, CPXM1, CRCP, CRCT1, CREBL2, CRELD1, CRHR1, CRIP1, CRIP3, CRIPT, CRIPTO, CRISP1, CRKL, CRLF2, CROCC, CROT, CRTC1, CRY1, CRYBB3, CRYGA, CSNK1G1, CSNK2A1, CSNK2B, CSPP1,
CSRNP3, CSRP2, CST3, CST5, CSTA, CSTB, CSTF2T, CTBP2, CTCFL, CTIF, CTNNAL1, CTNNB1, CTNND1, CTR9, CTRB1, CTSF, CTSG, CTSH, CTSW, CTXN1, CUL7, CUX2, CWC22, CWC27, CXCL17,
CXXC1, CYB5A, CYB5R3, CYBA, CYCS, CYFIP2, CYGB, CYP20A1, CYP26C1, CYP2B6, CYP2R1, CYP3A5, CYP4F8, CYP4X1, CYRIB, CYTH2, CYTH3, CYTL1, DAAM1, DAB1, DACT1, DACT2, DAP3, DAPP1, DAZAP1,
DAZL, DBI, DBNDD1, DBP, DBX1, DCAF12, DCAF13, DCLK2, DCLK3, DCLRE1A, DCP2, DCTN2, DCTN6, DCUN1D2, DCUN1D4, DCXR, DDAH1, DDB2, DDIT3, DDX11, DDX21, DDX25, DDX4, DDX47, DDX5,
DDX50, DEDD2, DEF6, DEF8, DEGS1, DENND10, DENND2B, DENND2C, DENND6B, DENR, DEPDC1, DEPDC1B, DESI2, DET1, DFFB, DGCR2, DGKA, DGKE, DGKI, DHCR24, DHH, DHPS, DHRS13, DHRS2, DHRS4,
DHRS7, DHX15, DHX35, DHX36, DHX8, DIDO1, DIP2C, DIPK1A, DIPK2A, DIS3, DISP2, DISP3, DKK3, DKK4, DLG1, DLGAP2, DLL4, DLX1, DLX3, DLX5, DLX6, DMAC1, DMAC2L, DMBX1, DMD,
DMP1, DMPK, DMRT3, DMRTA2, DMRTC2, DMTN, DNAAF19, DNAAF6, DNAAF9, DNAH8, DNAH9, DNAI3, DNAJB3P, DNAJB4, DNAJC11, DNAJC12, DNAJC22, DNAJC27, DNAJC30, DNAJC5, DNAJC8, DNAJC9, DNASE2, DNM1L, DNMT3A,
DNMT3B, DNMT3L, DOC2B, DOCK1, DOCK9, DOT1L, DPCD, DPEP1, DPEP3, DPF1, DPY19L3, DPYSL2, DPYSL5, DRC4, DRD5, DRG1, DROSHA, DSCAML1, DSE, DSG2, DSG3, DSPP, DTNB, DTNBP1, DTWD1,
DTX4, DTYMK, DUSP1, DUSP23, DUSP28, DUT, DUX4, DVL2, DYNC1H1, DYNC1I2, DYNC1LI2, DYNC2H1, DYNLRB2, DYNLT3, DYRK1A, DYRK1B, DYRK3, DYSF, DZANK1, E2F2, E2F3, EBF1, EBF2, EBF3, EBF4,
EBNA1BP2, ECHDC2, ECHDC3, ECPAS, ECRG4, EDC3, EDC4, EDEM1, EDN1, EDNRB, EFCAB14, EFEMP2, EFNA1, EFNA3, EFNA4, EFNB1, EGLN1, EGLN2, EGLN3, EGR1, EGR3, EHMT1, EHMT2, EID2, EIF1,
EIF1AX, EIF2AK1, EIF2AK3, EIF2B1, EIF2B4, EIF2S3, EIF3A, EIF3C, EIF3D, EIF3H, EIF3M, EIF4A3, EIF4B, EIF4E, EIF4E1B, EIF4EBP2, EIF4G3, EIF5A, EIF5A2, ELAVL3, ELFN2, ELK1, ELL2, ELMOD1, ELOB,
ELOVL6, EMC3, EMC7, EMC9, EML6, ENAH, ENC1, ENDOG, ENDOU, ENGASE, ENKUR, ENO3, ENPP7, ENTPD4, EOMES, EPAS1, EPB41, EPB41L1, EPB41L3, EPB41L4A, EPCAM, EPCIP, EPHA10, EPHA2, EPHA7,
EPHX1, EPHX2, EPM2AIP1, EPN1, EPOP, EPOR, EPPK1, EPS8, EPS8L3, ERC2, ERCC4, ERCC6L2, ERGIC2, ERI1, ERICH2, ERMARD, ERN1, ERP29, ESAM, ESD, ESF1, ESRRA, ETAA1, ETFB, ETS2,
EVA1B, EVX1, EVX2, EXD1, EXOC3L4, EXOSC4, EXOSC8, EXT2, EYA1, EYA4, EZH1, EZR, F2R, F2RL1, F5, FAAH, FAAP20, FAAP24, FABP6, FADS6, FAH, FAHD1, FAM117B, FAM13C, FAM167A,
FAM168A, FAM178B, FAM184A, FAM216B, FAM221A, FAM228B, FAM241A, FAM3A, FAM78A, FANCD2, FANCG, FANCM, FAR1, FASN, FASTKD1, FBLN1, FBP2, FBXL12, FBXL13, FBXL15, FBXL18, FBXL21P, FBXL22, FBXL4, FBXL8,
FBXO15, FBXO17, FBXO2, FBXO30, FBXO31, FBXO32, FBXO33, FBXO42, FBXO46, FBXO48, FBXO6, FBXO7, FBXW2, FCGBP, FCGR1A, FCGR2A, FCHO1, FDX2, FDXACB1, FDXR, FEM1A, FEN1, FERMT2, FEV, FEZ1,
FGD2, FGD6, FGF1, FGF12, FGF16, FGF21, FGF4, FGF5, FGF6, FGFBP3, FGG, FHL3, FIGLA, FIGNL1, FILIP1, FIP1L1, FITM2, FKBP10, FKBP2, FKBP3, FKBP4, FKBP6, FKBP8, FKRP, FLACC1,
FLAD1, FLJ22184, FLNA, FLNC, FMNL1, FMNL2, FNBP1L, FNDC10, FNDC3A, FNDC3B, FNDC9, FNTA, FNTB, FOXA1, FOXA2, FOXC2, FOXD1, FOXF1, FOXF2, FOXG1, FOXJ1, FOXL1, FOXL2, FOXN2, FOXN4,
FOXO3, FOXO6, FOXP4, FOXQ1, FOXR1, FPGS, FRMD4A, FRMD4B, FRMD5, FRS2, FSCN2, FSD1L, FSHB, FSIP1, FTL, FUBP1, FUCA1, FUNDC1, FUS, FUT1, FUT2BP, FUZ, FXYD3, FXYD6, FYTTD1,
G3BP1, GAB1, GABBR1, GABRA4, GADD45B, GAL3ST3, GALNT1, GALNT10, GALNT5, GALNT6, GALP, GALR3, GALT, GAMT, GANAB, GAPDH, GAPT, GARIN2, GART, GAS2L1, GAS2L3, GASK1B, GATA2, GATA6, GBP3,
GBP4, GBP6, GBX1, GCA, GCAT, GCK, GCM1, GCNT1, GCOM1, GDF1, GDF11, GDF15, GDF3, GDF7, GDI2, GDPD4, GEM, GEMIN7, GET1, GET4, GFAP, GFM1, GFM2, GFOD2, GFRA1,
GFRA2, GGA1, GGCX, GGNBP1, GGT7, GHITM, GID8, GINS4, GIPR, GJB2, GLB1, GLDC, GLDN, GLI2, GLIPR2, GLP1R, GLRX, GLRX3, GLS, GLT1D1, GLUD1, GMFB, GMPPA, GNA11, GNA12,
GNA15, GNAI1, GNAI3, GNAL, GNAQ, GNAS, GNAS-AS1, GNAT1, GNAZ, GNB2, GNG4, GNL1, GNL2, GNPDA2, GNPNAT1, GOLGA7, GOLM1, GOT2, GPA33, GPAA1, GPANK1, GPAT2, GPBP1, GPC2, GPC6,
GPCPD1, GPHN, GPM6A, GPR135, GPR137, GPR146, GPR153, GPR157, GPR158, GPR162, GPR176, GPR180, GPR20, GPR27, GPR3, GPR45, GPR75, GPR84, GPRC5B, GPRIN3, GPSM3, GPX3, GRAMD1A, GRB10, GRHL3,
GRHPR, GRIN2D, GRIP1, GRK6, GRN, GRP, GRTP1, GRXCR2, GSC, GSDMA, GSDMC, GSDME, GSE1, GSG1, GSG1L, GSKIP, GSTA4, GSTM2, GSTO1, GSTO2, GSTP1, GSTT2, GSTZ1, GTF2E1, GTF2H2,
GTF2H3, GTF2I, GTF2IRD1, GTF2IRD2, GTF3C3, GTF3C5, GTPBP2, GTSF1L, GUCA2A, GUCY1A2, GUCY1B2, GUCY2F, GUCY2GP, GUK1, GUSB, GYS2, GZMH, H1-10, H1-2, H1-7, H19, H2AJ, H2AX, H2AZ1, H3C2,
H3C3, H3C6, H4C1, H4C16, H4C2, HABP4, HACD1, HACL2, HADHA, HAL, HAND2, HAPSTR1, HAUS4, HBP1, HBQ1, HCFC1R1, HCN2, HDAC2, HDAC7, HDGF, HDHD3, HDIP1, HEATR6, HELZ, HEMK2,
HENMT1, HEPACAM2, HERPUD1, HES1, HES5, HEXA, HEXIM2, HIF1AN, HILPDA, HIPK4, HIVEP2, HLA-A, HLA-DMA, HLA-DOA, HLA-DRA, HLA-G, HLCS, HLF, HLX, HM13, HMG20B, HMGA1, HMGA2, HMGB1, HMGCS2,
HMGN1, HMGN3, HMX1, HMX2, HNRNPA1, HNRNPH1, HOGA1, HOOK2, HORMAD1, HORMAD2, HOXA1, HOXA11, HOXA2, HOXA5, HOXA6, HOXA9, HOXB1, HOXB13, HOXB2, HOXB3, HOXB4, HOXB6, HOXB7, HOXB8, HOXC10,
HOXC11, HOXC12, HOXC5, HOXC8, HOXC9, HOXD1, HOXD10, HOXD11, HOXD13, HOXD3, HOXD4, HPF1, HPS3, HR, HRC, HRH3, HRK, HS3ST5, HS6ST1, HSBP1, HSD17B1, HSD17B14, HSD17B2, HSF4, HSF5,
HSPA8, HSPB1, HSPB6, HSPD1, HSPE1, HTR1B, HTR5A, HTT, HUNK, HYKK, HYOU1, HYPK, ICAM4, ICAM5, ID1, ID2, ID3, ID4, IDE, IDI1, IER2, IER5L, IFI30, IFITM1, IFITM2,
IFITM3, IFITM5, IFNGR2, IFT27, IFT38, IFT57, IFT70A, IGF1R, IGF2, IGF2R, IGFBP3, IGLL1, IGSF21, IGSF9, IHO1, IKBIP, IL11RA, IL12B, IL18, IL1B, IL20RB, IL22RA1, IL2RA, IL36B, IL5,
IL7, IL9R, ILK, IMMP2L, IMPACT, INCA1, INF2, ING4, ING5, INIP, INO80B, INPP5A, INPP5F, INSL3, INSM1, INSYN1, INTS4, INTS5, IPO5, IPO9, IPPK, IQCE, IQCF3, IQCF6, IQGAP3,
IQSEC1, IRAK2, IRAK3, IREB2, IRF2BP1, IRGC, IRS1, IRS2, IRX1, IRX2, IRX3, IRX4, IRX5, IRX6, ISL2, ITGA11, ITGA3, ITGA6, ITGA7, ITGB1, ITGB5, ITGBL1, ITM2C, ITPKA, ITPRID1,
ITPRID2, ITPRIPL2, ITSN2, IZUMO1R, JADE1, JAG2, JAK3, JAM2, JOSD2, JPH2, JPH3, JPH4, JSRP1, KANK1, KANK4, KANSL3, KAT6A, KAT6B, KAT7, KATNBL1, KAZALD1, KBTBD12, KBTBD13, KBTBD6, KCNA5,
KCNAB2, KCNAB3, KCNC4, KCNE1, KCNG1, KCNH1, KCNH5, KCNJ1, KCNJ10, KCNJ4, KCNJ9, KCNK12, KCNK13, KCNK15, KCNK18, KCNK2, KCNK6, KCNK9, KCNMB4, KCNQ1OT1, KCNQ4, KCNQ5, KCNV2, KCTD1, KCTD10,
KCTD12, KCTD13, KCTD15, KCTD17, KCTD8, KDELR1, KDELR3, KDM3A, KDM3B, KDM4C, KEAP1, KHDC1L, KHDC4, KHDRBS2, KHNYN, KIAA0319L, KIAA0753, KIAA1549L, KICS2, KIF14, KIF16B, KIF17, KIF1C, KIF20A, KIF21A,
KIF23, KIF26A, KIF26B, KIF2C, KIF5A, KIF5B, KIF5C, KIFAP3, KIFC3, KIR3DL2, KIRREL1, KIRREL3, KLF1, KLF4, KLF5, KLF9, KLHDC10, KLHDC9, KLHL12, KLHL20, KLHL22, KLHL24, KLHL25, KLHL28, KLHL31,
KLHL7, KLHL8, KLHL9, KLK1, KLK15, KLK3, KLRB1, KMT2A, KMT2C, KMT5B, KNG1, KPNA2, KPNA7, KREMEN2, KRT86, KRTAP10-7, KRTCAP2, KRTDAP, KY, KYAT3, L2HGDH, LAIR1, LAMA1, LAMA4, LAMA5,
LAMB2, LAMC3, LAPTM4B, LARGE1, LARP1B, LAT, LBH, LBR, LCAT, LCE5A, LCK, LCORL, LDB1, LDHAL6B, LDLR, LDLRAP1, LEF1, LEFTY1, LEMD1, LEMD2, LEP, LETM2, LGALS7, LHFPL2, LHFPL3,
LHFPL7, LHX1, LHX2, LHX3, LHX4, LHX5, LHX8, LHX9, LIF, LIG1, LILRA5, LIMA1, LIMK1, LIN37, LINGO1, LIPA, LIPE, LMBR1, LMBRD1, LMNA, LMO1, LMO2, LMO4, LMOD2, LMTK1,
LMTK2, LMX1B, LNPEP, LNX2, LOC101928761, LOC101928991, LOC728392, LONP1, LONRF2, LOXL1, LPP, LRAT, LRFN2, LRFN3, LRIF1, LRP2, LRP2BP, LRRC10, LRRC2, LRRC23, LRRC27, LRRC28, LRRC34, LRRC39, LRRC47,
LRRC59, LRRC61, LRRC8A, LRRC8B, LRRC8D, LRRK2, LRRTM3, LSM11, LSM6, LSM8, LSR, LST1, LTA4H, LTB, LTB4R, LTB4R2, LTBP2, LTBP4, LTN1, LUC7L, LY6E, LY6K, LYL1, LYPLA2, LYRM2,
LYRM7, LYRM9, LZTS1, MACROD2, MAD2L1, MAD2L2, MAEL, MAFB, MAFK, MAGEB16, MAIP1, MALAT1, MALT1, MAML3, MAN1A2, MAN2A2, MAN2B2, MANBAL, MAOA, MAP10, MAP1LC3B, MAP2K3, MAP2K7, MAP3K1, MAP3K12,
MAP3K4, MAP3K8, MAP3K9, MAP4K2, MAP4K4, MAP4K5, MAP7, MAP7D1, MAPDA, MAPK1, MAPK11, MAPK7, MAPKAPK2, MAPT, MARK2, MARS1, MARS2, MASP2, MAST2, MATCAP1, MAZ, MBD1, MBD6, MBLAC2, MBOAT1,
MBP, MCAM, MCAT, MCC, MCCC2, MCM2, MCM3, MCM3AP, MCM9, MCMBP, MCOLN2, MCPH1, MCRS1, MCTS2, MDC1, MDFI, MDGA1, MDK, MEAK7, MECOM, MED18, MED24, MED26, MED30, MED4,
MED6, MEF2A, MEG3, MEGF9, MEI4, MEIG1, MEIOC, MEIS2, MEP1B, MEPCE, MEST, METTL13, METTL27, METTL3, METTL4, METTL9, MEX3A, MEX3D, MFAP1, MFAP2, MFAP3L, MFN1, MFN2, MFSD11, MFSD12
